Organism: Xenopus tropicalis
Source: Gene Ontology annotations
Aspect: biological process
Evidence codes: IEA electronic annotation

Genes annotated directly (1):
- il1b (interleukin 1 beta): acts upstream of or within, IEA

GO term: fever generation
The heat generation process that results in a rise in body temperature above the normal, often as a response to infection.
Identifier: GO:0001660
Parent terms: is a acute-phase response; is a heat generation
